TRIO (trio Rho guanine nucleotide exchange factor)
Homo sapiens, KEA3, STRING library

Content: functional partners from STRING

Associated proteins (1035):
A1BG-AS1, AACS, AADAC, ABI1, ABI2, ABL1, ABL2, ABLIM1, ABLIM2, ABLIM3, ACAA1, ACACA, ACCS, ACCSL, ACHE, ACKR1, ACTA1, ACTB, ACTG1, ACTN1, ACTN2, ACTN3, ACTN4, ADAM11, ADAM12,
ADAM15, ADAM19, ADAM22, ADAM33, ADAM9, ADCK2, ADCY3, ADK, ADRA1A, ADRA1B, ADRA1D, AFMID, AGA, AGRN, AGT, AGTR1, AIF1, AIF1L, AKAP13, AKR1C4, AKT1, ALB, AMT, ANK2, ANK3,
ANKFY1, ANKHD1, ANKLE2, ANKRD17, ANKRD26, ANKRD50, ANKRD52, ANXA1, APP, APPL1, APPL2, ARAF, ARF1, ARF3, ARF4, ARF5, ARF6, ARHGAP21, ARHGAP23, ARHGAP33, ARHGAP5, ARHGEF1, ARHGEF11, ARHGEF12, ARHGEF18,
ARHGEF28, ARHGEF6, ARHGEF7, ARID1A, ARID3A, ARL1, ARL10, ARL11, ARL13B, ARL14, ARL15, ARL16, ARL17A, ARL17B, ARL3, ARL4A, ARL4C, ARL4D, ARL5A, ARL5B, ARL5C, ARL6, ARL8A, ARL8B, ARL9,
ARRDC1, ARRDC2, ARRDC3, ARRDC4, ARRDC5, ARSJ, ART3, ARVCF, ASPM, ASPRV1, ATF4, ATF5, ATM, ATP11C, ATP13A3, ATP2A1, ATP2A2, ATP2A3, ATP2B1, ATP2B2, ATP2B3, ATP2B4, ATP2C1, ATP2C2, ATR,
ATRX, AVP, AVPR1A, AVPR1B, BCAS2, BCHE, BDKRB1, BDKRB2, BMP3, BMPR2, BMX, BRAF, BRS3, BTBD1, BTBD17, BTBD2, BTBD3, BTBD6, C1D, C3, C4A, C4B, C5, C8A, CABP1,
CABP2, CABP4, CABP5, CABP7, CADPS, CADPS2, CAGE1, CALB1, CALB2, CALM1, CALM2, CALM3, CALML3, CALML4, CALML5, CALML6, CALN1, CAMKK1, CAMKK2, CAP2, CARD10, CARD11, CARD14, CARMIL1, CARMIL3,
CASK, CASR, CAT, CCDC85B, CCK, CCKAR, CCKBR, CCT3, CD22, CDC25A, CDC25B, CDC25C, CDC42, CDC42BPA, CDC42BPB, CDC7, CDK14, CES1, CES2, CES3, CES4A, CES5A, CETN1, CETN2, CETN3,
CFAP45, CFL1, CFL2, CFP, CHD3, CHD7, CHD8, CHD9, CHP1, CHP2, CHRM1, CHRM3, CHRM5, CIB1, CIB2, CIB3, CIB4, CLHC1, CLTC, CLTCL1, CLXN, CNP, COCH, CPLANE2, CPNE4,
CPNE6, CRB1, CRB2, CRK, CRKL, CTDNEP1, CTDP1, CTDSP1, CTDSP2, CTDSPL, CTDSPL2, CTTNBP2, CYP2B6, CYSLTR1, CYSLTR2, DAB1, DAB2, DAB2IP, DACT1, DAO, DAP, DCC, DECR1, DIRAS1, DIRAS2,
DIRAS3, DISC1, DLG1, DLG2, DLG3, DLG4, DLG5, DLGAP1, DLGAP3, DLGAP4, DMC1, DMD, DMTN, DNAJC27, DOCK1, DOCK10, DOCK2, DOCK3, DOCK4, DOCK5, DPYSL3, DRC8, DRP2, DST, DSTN,
DTNBP1, DVL1, DYNC1H1, ECT2L, EDN1, EDN2, EDN3, EDNRA, EDNRB, EEF1G, EFCAB11, EFCAB13, EFCAB3, EFCAB6, EFCAB7, EFCAB8, EFCAB9, EGFLAM, EGFR, EHBP1, EHBP1L1, EIF2AK2, ELL, ELMO1, ELMO2,
ELMO3, EML5, ENAH, ENGASE, EP400, EP400P1, EPHA2, EPHA5, EPS15, EPS15L1, ERAS, ERBB2, EYS, F2, F2R, F2RL1, F2RL2, F2RL3, FAAH, FAM50A, FAM50B, FAXC, FBN1, FBN2, FBXL19,
FBXL7, FBXO16, FBXO24, FBXW10, FBXW10B, FBXW2, FBXW7, FBXW8, FBXW9, FEZ2, FFAR1, FFAR2, FFAR3, FFAR4, FGF1, FKBP9, FLNA, FLNC, FNDC1, FPR2, GAA, GAK, GALP, GAPDH, GAPDHS,
GART, GAST, GATA1, GCA, GCAT, GCG, GCGR, GDF10, GEM, GET3, GGCT, GGT1, GGT2P, GGTLC3, GHSR, GJA8, GLS, GLYAT, GNA11, GNA12, GNA13, GNA14, GNA15, GNAQ, GNB1,
GNB2, GNB3, GNB4, GNB5, GNG10, GNG11, GNG12, GNG13, GNG2, GNG3, GNG4, GNG5, GNG7, GNG8, GNGT1, GNGT2, GNRH1, GNRH2, GNRHR, GPN2, GPR107, GPR132, GPR143, GPR146, GPR17,
GPR39, GPR4, GPR65, GPR68, GPRC6A, GRIN1, GRIN2A, GRIN2C, GRIN3A, GRM1, GRM5, GRP, GRPR, GUCA1A, GUCA1B, GUCA1C, GUCY2C, GUK1, GULP1, H1-1, H1-2, H1-3, H1-5, HACE1, HAO1,
HAO2, HAP1, HCRT, HCRTR1, HCRTR2, HELB, HHEX, HLA-DQB1, HLA-DQB2, HMCN1, HMCN2, HMGCR, HMGN2, HOMER1, HOMER2, HORMAD1, HORMAD2, HOXA10, HOXA9, HOXD1, HPCA, HPCAL1, HPCAL4, HRAS, HRH1,
HSD3B2, HSF1, HSF2, HSF4, HSF5, HSFX1, HSFX2, HSPG2, HTR2A, HTR2B, HTR2C, IGDCC3, IGDCC4, IK, ILK, INO80, INPP1, INSR, INTS2, ITGA2B, ITM2A, JAG1, JAG2, JPH3, KCNIP1,
KCNIP2, KCNIP3, KCNIP4, KCNJ16, KDM4A, KDM4B, KDM4C, KIDINS220, KIF26A, KIF26B, KIF3B, KISS1, KISS1R, KNG1, KRAS, KSR1, KSR2, LAMC1, LAP3, LASP1, LCORL, LCP2, LIMK1, LIMS1, LIPE,
LPAR1, LPAR2, LPAR3, LPAR4, LPAR5, LPAR6, LRGUK, LRP5, LRRK1, LRRK2, LTB4R, LTB4R2, MACF1, MAG, MAGEA11, MAGI3, MAP2, MAP2K1, MAP2K2, MAP2K5, MAP4K4, MAPK1, MAPK11, MAPK12, MAPK13,
MAPK14, MAPK15, MAPK3, MAPK4, MAPK6, MAPK7, MAPRE1, MARCHF11, MATN2, MCF2, MCHR1, MCHR2, MEF2A, MEF2B, MEF2C, MEF2D, MET, MGAT4C, MIB1, MIB2, MICALL2, MICU1, MINK1, MLN, MLNR,
MNX1, MPDZ, MPG, MPP1, MPP2, MPP3, MPP4, MPP7, MRAS, MRC2, MS4A7, MSH4, MST1R, MTO1, MTOR, MUS81, MUSK, MYC, MYH10, MYH11, MYH9, MYL1, MYL10, MYL11, MYL12A,
MYL12B, MYL2, MYL3, MYL4, MYL5, MYL6, MYL6B, MYL7, MYL9, MYLK, MYO1B, MYO1C, MYO1E, MYO3A, MYO3B, MYO5A, MYO6, MYO9B, NAALADL1, NAV1, NAV2, NAV3, NCALD, NCAPG, NCK1,
NCK2, NCKAP5L, NCS1, NDC1, NDE1, NDUFA9, NDUFB2, NEO1, NMB, NMBR, NMS, NMT2, NMU, NMUR1, NMUR2, NOTCH1, NOTCH2, NOTCH2NLA, NOTCH3, NPFF, NPFFR1, NPFFR2, NPM1, NPS, NPSR1,
NRAS, NSFL1C, NTN1, NTNG1, NTRK1, NTRK2, NTRK3, NTS, NTSR1, NTSR2, NUDCD3, NXT2, OBSCN, OCM, OCM2, OPN4, OXA1L, OXT, OXTR, P2RY1, P2RY10, P2RY11, P2RY2, P2RY6, PAF1,
PAK1, PAK2, PAK3, PALS1, PALS2, PASK, PATJ, PBK, PBX1, PBX2, PBX3, PCYT1A, PDAP1, PDCL2, PDIA5, PDK4, PDP1, PDP2, PDZD2, PEX1, PGRMC2, PHC3, PHOSPHO2, PKNOX1, PLEC,
PLEK, PLEKHG5, PLEKHH2, PLOD2, PLXNA1, PLXNA2, PLXNA3, PLXNA4, PLXNB1, PLXNB2, PLXNB3, PLXND1, PMCH, PNMA8B, PNMT, PNPLA6, PNPLA7, PODXL2, POLL, PON1, PON2, POPDC1, POPDC2, POPDC3, POTEF,
PPCS, PPEF1, PPEF2, PPFIA1, PPFIA2, PPFIA3, PPFIA4, PPFIBP1, PPFIBP2, PPM1E, PPM1F, PPP1CA, PPP1CB, PPP1CC, PPP2CA, PPP2CB, PPP3CA, PPP3CB, PPP3CC, PPP3R1, PPP3R2, PPP4C, PPP5C, PPP5D1P, PPP6C,
PRDM10, PRDX1, PRDX2, PRDX3, PRDX4, PRKAR2B, PRKN, PROCR, PROK1, PROK2, PROKR2, PRTG, PSMC3IP, PSMD3, PTAFR, PTGER1, PTGFR, PTK2, PTK7, PTPN20, PTPN9, PTPRA, PTPRD, PTPRE, PTPRF,
PTPRK, PTPRS, PVALB, QRFP, QRFPR, QRSL1, RAB11A, RAB11B, RAB12, RAB14, RAB25, RAB2A, RAB2B, RAB39A, RAB39B, RAB3D, RAB42, RAB4A, RAB4B, RABL2A, RABL2B, RAC1, RAC2, RAC3, RAD1,
RAD17, RAD50, RAD51C, RAD54B, RAD54L, RAF1, RALA, RALB, RAP1A, RAP1B, RAP2A, RAP2B, RAP2C, RASA1, RASAL2, RASD1, RASD2, RASGRF1, RASGRF2, RASL10A, RASL10B, RASL11A, RASL11B, RASL12, RASSF7,
RBL1, RCVRN, RD3, REM1, REM2, RERG, RERGL, RHBDL3, RHEB, RHEBL1, RHOA, RHOB, RHOBTB1, RHOBTB2, RHOBTB3, RHOC, RHOD, RHOF, RHOG, RHOH, RHOJ, RHOQ, RHOT1, RHOT2, RHOU,
RHOV, RIPK4, RIT1, RIT2, RLBP1, RNASEL, RND1, RND2, RND3, RNF138, RNF17, RNF207, ROBO1, ROBO3, ROCK1, ROCK2, ROR1, RPE, RPS19, RPS6KC1, RRAD, RRAS, RRAS2, RUMY1, RYK,
RYR1, RYR2, RYR3, S100A8, SAA1, SBF1, SCGN, SDHC, SDK2, SEPTIN11, SFN, SGCB, SHANK1, SHANK2, SHPRH, SIGLEC1, SIRT1, SLC16A9, SLC18A1, SLC2A10, SLC2A12, SLC2A13, SLC2A4RG, SLC2A6, SLC2A8,
SLC35B1, SLC38A5, SLIT1, SLIT2, SLIT3, SMAD1, SMAD2, SMAD3, SMAD5, SMAD9, SMARCA1, SMARCA2, SMARCA4, SMARCAL1, SNAP29, SNCAIP, SND1, SNED1, SNN, SNRNP27, SNX13, SOS1, SPATA21, SPEG, SPO11,
SPOP, SPOPL, SPRED1, SPRED2, SPTBN1, SPTBN2, SPTBN5, SRC, SRCAP, SRF, SSU72, STX10, STX1A, STX1B, STX6, STX8, STXBP6, SUGCT, SVEP1, SWAP70, SYDE1, SYDE2, SYN1, SYN2, SYN3,
SYNE1, SYNGAP1, SYNPO, SYNRG, TAAR9, TAC1, TAC3, TACR1, TACR2, TACR3, TAT, TBX1, TBXA2R, TCTA, TDRD1, TDRD15, TDRD5, TDRD6, TDRD7, TESC, TGFBR2, TIAM1, TIGD4, TIMM50, TLN2,
TMEM67, TNIK, TNN, TNNC1, TNNC2, TP53, TPM1, TPM2, TPM3, TPM4, TPRG1L, TRAF7, TRAK1, TRAK2, TRAT1, TRH, TRHR, TRIB2, TRIL, TRIM16L, TRIM23, TRIM25, TRIM31, TRIM67, TRIM9,
TRIP13, TRRAP, TSHZ1, TSPAN2, TTBK2, TTN, TXN, TXNIP, TYR, TYRO3, UBLCP1, UGT8, ULK1, ULK2, UNC5A, UNC5B, UNC5C, UNC5CL, UNC5D, UNC79, UNG, USO1, USP32, UTS2, UTS2B,
UTS2R, VAMP1, VAMP2, VAMP3, VAMP4, VAMP5, VAMP8, VASH2, VAV1, VAV2, VAV3, VLDLR, VPS41, VSNL1, VWA7, WASL, WDR86, XCL1, XCL2, XCR1, YWHAB, YWHAE, YWHAG, YWHAH, YWHAQ,
YWHAZ, ZBTB47, ZC3H12C, ZDHHC14, ZFAND4, ZNF232, ZNF347, ZNF384, ZNF785, ZSCAN26
